# ARFGAP1

Organism: Homo sapiens
Source: Harmonizome dataset Pathway Commons Protein-Protein Interactions
Set type: interacting protein
Association: protein-protein associations from low-throughput or high-throughput protein-protein interaction data
Measurement: association by data aggregation

ADP-ribosylation factor GTPase activating protein 1. The protein encoded by this gene is a GTPase-activating protein, which associates with the Golgi apparatus and which interacts with ADP-ribosylation factor 1. The encoded protein promotes hydrolysis of ADP-ribosylation factor 1-bound GTP and is required for the dissociation of coat proteins from Golgi-derived membranes and vesicles. Dissociation of the coat proteins is required for the fusion of these vesicles with target compartments. The activity of this protein is stimulated by phosphoinosides and inhibited by phosphatidylcholine. Alternative splicing results in multiple transcript variants. [provided by RefSeq, Jul 2013] (NCBI Entrez Gene Database, 55738)

Genes (341):
ABCA1, ABCA9, ABCB1, ABRA, ACACA, ACACB, ACTC1, ADAMTS20, ADNP, AGK, AGPAT1, AHNAK, AHNAK2, AIFM2, AJAP1, ALPK3, ANLN, AP4B1, APOB, APOC3, APOE, APP, ARF1, ARG1, ARID4B,
ARID5B, ASB10, ATM, ATP5F1C, ATP5PO, ATP6V1D, BAHCC1, BICRA, BPTF, BRD10, BRWD1, BUB1, C4A, CACNA1G, CALCOCO2, CALD1, CAVIN3, CBFB, CCM2L, CDC26, CDC42EP1, CDK5RAP2, CDV3, CENPV, CEP170,
CEP55, CFAP91, CFL1, CHAF1B, CKAP4, CLEC11A, CLSTN1, CLTA, CLTB, CNOT11, CNOT4, CNTN5, COPA, COPS5, CPSF2, CROCC, CSF1, CSMD2, CSNK1D, CTBP1, CTR9, CYBA, CYP2U1, CYTH2, DACT1,
DDX24, DDX47, DDX51, DENND3, DENND6B, DHX58, DIP2B, DIRAS2, DNAH8, DNAJB12, DPM1, DUSP15, DYNC1LI1, DYNLRB1, EHHADH, ELFN1, EP400, EPC1, ERBIN, ERP44, ETV3, ETV6, EXOSC1, FAF2, FAM117B,
FANCM, FASTKD1, FERMT3, FLNA, FN1, FOSL2, FOXC2, FRMD6, FRMPD4, FZD10, FZR1, GABRR1, GEMIN5, GFPT1, GPR158, GSK3B, GTF3C4, H1-1, H2AC4, H2AZ1, H2BC14, H3-3A, HADHB, HCFC2, HIRA,
HK1, HNF4A, HNRNPC, HOXA10, HOXB5, HSD17B4, HSPB1, IGF2BP2, IL16, IL1B, IMMT, INSM1, ITGAL, JUN, KALRN, KANK2, KARS1, KCNG3, KDELR1, KIAA0319, KIF12, KIF20B, KLF10, KMT2A, LBX2,
LCN12, LGALS1, LGALS7B, LIMS1, LOX, LRP1B, LRRK2, LUZP1, MAGEB10, MAGI1, MAP1A, MAP1LC3B, MAP3K1, MAP3K5, MAP3K7, MAP7D1, MAST4, MATN4, MAX, MCF2L2, MCM4, MCTP2, MED12L, MED27, MFHAS1,
MIB1, MIDEAS, MRGBP, MRPL14, MRTFA, MSN, MTRF1, MUC3A, MUC5AC, MYC, MYO18A, MYO1D, NAIP, NAV3, NCOR1, NCOR2, NFIL3, NOMO2, NPC1L1, NPR1, NPTX2, NRDC, NUP98, OBSCN, OPHN1,
OTUD4, PADI2, PALD1, PCBP2, PDHA2, PDLIM4, PDS5B, PFDN2, PGD, PHF20, PHF6, PITX2, PKM, PLA2G4A, PLEKHH1, PLOD2, PML, POLG, POLR3A, POP4, PPA2, PPIP5K2, PPP2R3B, PREX2, PRG4,
PRKACB, PRKAR1B, PRR11, PRRC2A, PSMA3, PSMC1, PSMD2, PTBP1, QPCTL, RAB11FIP5, RAB23, RAD50, RAD52, RAG1, RALGAPA1, RASIP1, RBFA, RBFOX2, RBM10, RBM39, REEP5, RFC3, RFX7, RGS2, RIMS2,
RPL11, RPL22, RPL26L1, RPP30, RPRD2, RPS16, RPS2, RPS21, RPS27L, RRM1, RRP1B, RUNX1, RUNX2, SACS, SAMD9L, SBNO2, SDF4, SDHA, SEC11C, SERPINH1, SETX, SGO2, SH3RF1, SHANK2, SHE,
SIPA1L3, SLC25A10, SMARCA5, SMC6, SMN2, SMTN, SMYD4, SNRPD2, SNRPF, SNX19, SPATA31H1, SQOR, ST6GALNAC6, SUCLG1, SUCLG2, SYNE1, TAF2, TBL2, TDG, TENM2, TEX2, TK1, TMED2, TMEM131L, TMPRSS11A,
TNFRSF18, TNPO1, TNR, TNS2, TPH1, TPP1, TRABD2A, TRAK1, TRAP1, TRPM1, TRRAP, TUBA4A, TUBB3, TUBB6, TUFM, TXN, UBA1, UBA52, UBC, UBTF, UQCRFS1, USP10, USP36, USP48, WDFY3,
WIPF1, XKRX, XYLT1, YAF2, ZBTB18, ZBTB40, ZC3H18, ZC3H7B, ZFHX3, ZNF106, ZNF354B, ZNF541, ZNF586, ZNF703, ZNF740, ZZEF1

Link: http://www.ncbi.nlm.nih.gov/gene/55738
